Organism: Escherichia coli K-12
Source: Gene Ontology annotations
Aspect: biological process
Evidence codes: IEA electronic annotation

Genes annotated directly (1):
- ppc (phosphoenolpyruvate carboxylase): involved in, IEA

GO term: carbon fixation
A metabolic process in which carbon (usually derived from carbon dioxide) is incorporated into organic compounds (usually carbohydrates).
Identifier: GO:0015977
Synonyms: autotrophic CO2 fixation; autotrophic CO2 fixation pathway; autotrophy
Parent terms: is a metabolic process
